Organism: Homo sapiens
Source: GTRD 20.06 (part 2 of 4)
Method: at least one ChIP-seq meta-cluster of the factor in the promoter, -1000 to +100 bp from the transcription start site

Bound genes, continued:
ENSG00000212717, ENSG00000212978, ENSG00000213050, ENSG00000213210, ENSG00000213212, ENSG00000213297, ENSG00000213344, ENSG00000213383, ENSG00000213433, ENSG00000213443, ENSG00000213579, ENSG00000213604, ENSG00000213785, ENSG00000213866, ENSG00000213888, ENSG00000213904, ENSG00000213962, ENSG00000213987, ENSG00000214264, ENSG00000214549, ENSG00000214581, ENSG00000214659, ENSG00000214759, ENSG00000214820, ENSG00000214867,
ENSG00000214875, ENSG00000214900, ENSG00000215096, ENSG00000215154, ENSG00000215165, ENSG00000215177, ENSG00000215483, ENSG00000215493, ENSG00000215765, ENSG00000215838, ENSG00000216331, ENSG00000216621, ENSG00000216906, ENSG00000217094, ENSG00000217120, ENSG00000217643, ENSG00000217801, ENSG00000217862, ENSG00000218029, ENSG00000218048, ENSG00000218561, ENSG00000218586, ENSG00000218868, ENSG00000218902, ENSG00000219149,
ENSG00000219150, ENSG00000219329, ENSG00000219392, ENSG00000220131, ENSG00000220256, ENSG00000220347, ENSG00000220515, ENSG00000220804, ENSG00000221031, ENSG00000223416, ENSG00000223452, ENSG00000223458, ENSG00000223473, ENSG00000223478, ENSG00000223586, ENSG00000223617, ENSG00000223621, ENSG00000223635, ENSG00000223734, ENSG00000223745, ENSG00000223746, ENSG00000223797, ENSG00000223993, ENSG00000224032, ENSG00000224043,
ENSG00000224069, ENSG00000224086, ENSG00000224087, ENSG00000224136, ENSG00000224161, ENSG00000224318, ENSG00000224334, ENSG00000224436, ENSG00000224467, ENSG00000224505, ENSG00000224604, ENSG00000224637, ENSG00000224723, ENSG00000224727, ENSG00000224806, ENSG00000224808, ENSG00000224820, ENSG00000224988, ENSG00000225094, ENSG00000225138, ENSG00000225398, ENSG00000225422, ENSG00000225506, ENSG00000225531, ENSG00000225690,
ENSG00000225719, ENSG00000225746, ENSG00000225806, ENSG00000225813, ENSG00000225850, ENSG00000225879, ENSG00000225880, ENSG00000225978, ENSG00000226004, ENSG00000226057, ENSG00000226200, ENSG00000226229, ENSG00000226419, ENSG00000226420, ENSG00000226455, ENSG00000226652, ENSG00000226659, ENSG00000226745, ENSG00000226773, ENSG00000226819, ENSG00000226822, ENSG00000226864, ENSG00000226944, ENSG00000226952, ENSG00000226972,
ENSG00000227028, ENSG00000227034, ENSG00000227036, ENSG00000227038, ENSG00000227087, ENSG00000227195, ENSG00000227271, ENSG00000227313, ENSG00000227492, ENSG00000227508, ENSG00000227514, ENSG00000227543, ENSG00000227621, ENSG00000227671, ENSG00000227682, ENSG00000227706, ENSG00000227718, ENSG00000227836, ENSG00000227925, ENSG00000227946, ENSG00000228015, ENSG00000228019, ENSG00000228037, ENSG00000228043, ENSG00000228056,
ENSG00000228067, ENSG00000228135, ENSG00000228144, ENSG00000228146, ENSG00000228174, ENSG00000228175, ENSG00000228252, ENSG00000228265, ENSG00000228288, ENSG00000228293, ENSG00000228322, ENSG00000228327, ENSG00000228393, ENSG00000228398, ENSG00000228459, ENSG00000228507, ENSG00000228522, ENSG00000228600, ENSG00000228601, ENSG00000228624, ENSG00000228782, ENSG00000228791, ENSG00000228801, ENSG00000228918, ENSG00000229067,
ENSG00000229273, ENSG00000229325, ENSG00000229390, ENSG00000229485, ENSG00000229539, ENSG00000229599, ENSG00000229670, ENSG00000229766, ENSG00000229786, ENSG00000229815, ENSG00000229831, ENSG00000229862, ENSG00000229931, ENSG00000229947, ENSG00000230021, ENSG00000230039, ENSG00000230091, ENSG00000230156, ENSG00000230237, ENSG00000230244, ENSG00000230385, ENSG00000230415, ENSG00000230433, ENSG00000230459, ENSG00000230500,
ENSG00000230501, ENSG00000230525, ENSG00000230555, ENSG00000230618, ENSG00000230671, ENSG00000230682, ENSG00000230703, ENSG00000230710, ENSG00000230718, ENSG00000230789, ENSG00000230955, ENSG00000231004, ENSG00000231154, ENSG00000231160, ENSG00000231169, ENSG00000231207, ENSG00000231222, ENSG00000231236, ENSG00000231346, ENSG00000231376, ENSG00000231386, ENSG00000231392, ENSG00000231397, ENSG00000231398, ENSG00000231467,
ENSG00000231531, ENSG00000231567, ENSG00000231599, ENSG00000231612, ENSG00000231703, ENSG00000231707, ENSG00000231711, ENSG00000231743, ENSG00000231747, ENSG00000231770, ENSG00000231808, ENSG00000231840, ENSG00000231856, ENSG00000231905, ENSG00000231933, ENSG00000231980, ENSG00000232022, ENSG00000232065, ENSG00000232104, ENSG00000232355, ENSG00000232406, ENSG00000232412, ENSG00000232487, ENSG00000232532, ENSG00000232756,
ENSG00000232920, ENSG00000232963, ENSG00000233044, ENSG00000233055, ENSG00000233117, ENSG00000233183, ENSG00000233203, ENSG00000233211, ENSG00000233367, ENSG00000233456, ENSG00000233547, ENSG00000233588, ENSG00000233609, ENSG00000233730, ENSG00000233797, ENSG00000233836, ENSG00000233850, ENSG00000233902, ENSG00000233933, ENSG00000233937, ENSG00000234076, ENSG00000234107, ENSG00000234174, ENSG00000234228, ENSG00000234261,
ENSG00000234323, ENSG00000234336, ENSG00000234338, ENSG00000234393, ENSG00000234521, ENSG00000234522, ENSG00000234568, ENSG00000234595, ENSG00000234689, ENSG00000234699, ENSG00000234703, ENSG00000234927, ENSG00000234937, ENSG00000234967, ENSG00000234999, ENSG00000235009, ENSG00000235151, ENSG00000235351, ENSG00000235354, ENSG00000235616, ENSG00000235619, ENSG00000235748, ENSG00000235763, ENSG00000235847, ENSG00000235857,
ENSG00000235929, ENSG00000235988, ENSG00000236008, ENSG00000236021, ENSG00000236099, ENSG00000236107, ENSG00000236141, ENSG00000236269, ENSG00000236333, ENSG00000236349, ENSG00000236354, ENSG00000236431, ENSG00000236519, ENSG00000236549, ENSG00000236617, ENSG00000236677, ENSG00000236796, ENSG00000236857, ENSG00000237054, ENSG00000237072, ENSG00000237092, ENSG00000237107, ENSG00000237164, ENSG00000237298, ENSG00000237352,
ENSG00000237436, ENSG00000237530, ENSG00000237553, ENSG00000237643, ENSG00000237716, ENSG00000237854, ENSG00000237945, ENSG00000237955, ENSG00000237978, ENSG00000238022, ENSG00000238045, ENSG00000238082, ENSG00000238123, ENSG00000238138, ENSG00000238141, ENSG00000238143, ENSG00000238199, ENSG00000238286, ENSG00000238755, ENSG00000238837, ENSG00000239254, ENSG00000239280, ENSG00000239445, ENSG00000239523, ENSG00000239569,
ENSG00000240050, ENSG00000240103, ENSG00000240132, ENSG00000240429, ENSG00000240489, ENSG00000240524, ENSG00000240535, ENSG00000240568, ENSG00000240761, ENSG00000240774, ENSG00000240790, ENSG00000241022, ENSG00000241134, ENSG00000241211, ENSG00000241318, ENSG00000241334, ENSG00000241416, ENSG00000241456, ENSG00000241572, ENSG00000241690, ENSG00000241889, ENSG00000242073, ENSG00000242111, ENSG00000242147, ENSG00000242151,
ENSG00000242195, ENSG00000242242, ENSG00000242267, ENSG00000242337, ENSG00000242488, ENSG00000242573, ENSG00000242598, ENSG00000242737, ENSG00000243024, ENSG00000243225, ENSG00000243256, ENSG00000243295, ENSG00000243939, ENSG00000244142, ENSG00000244247, ENSG00000244300, ENSG00000244513, ENSG00000244619, ENSG00000244879, ENSG00000245526, ENSG00000245552, ENSG00000245768, ENSG00000246095, ENSG00000246250, ENSG00000246334,
ENSG00000246560, ENSG00000246889, ENSG00000247134, ENSG00000247199, ENSG00000248216, ENSG00000248374, ENSG00000248461, ENSG00000248471, ENSG00000248491, ENSG00000248521, ENSG00000248554, ENSG00000248574, ENSG00000248587, ENSG00000248693, ENSG00000248751, ENSG00000248803, ENSG00000248873, ENSG00000248878, ENSG00000249013, ENSG00000249028, ENSG00000249068, ENSG00000249207, ENSG00000249209, ENSG00000249278, ENSG00000249307,
ENSG00000249407, ENSG00000249467, ENSG00000249494, ENSG00000249572, ENSG00000249649, ENSG00000249738, ENSG00000249744, ENSG00000249786, ENSG00000249798, ENSG00000249863, ENSG00000249898, ENSG00000249916, ENSG00000249965, ENSG00000249967, ENSG00000250039, ENSG00000250049, ENSG00000250091, ENSG00000250159, ENSG00000250174, ENSG00000250306, ENSG00000250354, ENSG00000250362, ENSG00000250422, ENSG00000250517, ENSG00000250564,
ENSG00000250568, ENSG00000250573, ENSG00000250629, ENSG00000250658, ENSG00000250666, ENSG00000250770, ENSG00000250905, ENSG00000250968, ENSG00000250979, ENSG00000250982, ENSG00000251108, ENSG00000251131, ENSG00000251151, ENSG00000251301, ENSG00000251357, ENSG00000251396, ENSG00000251435, ENSG00000251450, ENSG00000251627, ENSG00000251635, ENSG00000252136, ENSG00000252211, ENSG00000252839, ENSG00000253072, ENSG00000253133,
ENSG00000253144, ENSG00000253217, ENSG00000253330, ENSG00000253390, ENSG00000253460, ENSG00000253512, ENSG00000253543, ENSG00000253552, ENSG00000253553, ENSG00000253631, ENSG00000253639, ENSG00000253655, ENSG00000253688, ENSG00000253912, ENSG00000253917, ENSG00000253920, ENSG00000253966, ENSG00000254010, ENSG00000254013, ENSG00000254014, ENSG00000254185, ENSG00000254275, ENSG00000254297, ENSG00000254348, ENSG00000254367,
ENSG00000254427, ENSG00000254465, ENSG00000254481, ENSG00000254518, ENSG00000254554, ENSG00000254557, ENSG00000254583, ENSG00000254610, ENSG00000254616, ENSG00000254635, ENSG00000254706, ENSG00000254732, ENSG00000254760, ENSG00000254779, ENSG00000254860, ENSG00000254884, ENSG00000254929, ENSG00000254974, ENSG00000254988, ENSG00000255014, ENSG00000255073, ENSG00000255104, ENSG00000255136, ENSG00000255138, ENSG00000255144,
ENSG00000255234, ENSG00000255270, ENSG00000255292, ENSG00000255330, ENSG00000255396, ENSG00000255400, ENSG00000255439, ENSG00000255443, ENSG00000255563, ENSG00000255627, ENSG00000255663, ENSG00000255703, ENSG00000255710, ENSG00000255910, ENSG00000255921, ENSG00000255949, ENSG00000255966, ENSG00000255973, ENSG00000256028, ENSG00000256030, ENSG00000256100, ENSG00000256189, ENSG00000256206, ENSG00000256248, ENSG00000256377,
ENSG00000256407, ENSG00000256450, ENSG00000256502, ENSG00000256514, ENSG00000256591, ENSG00000256646, ENSG00000256717, ENSG00000256742, ENSG00000256927, ENSG00000256966, ENSG00000257252, ENSG00000257271, ENSG00000257289, ENSG00000257319, ENSG00000257341, ENSG00000257360, ENSG00000257379, ENSG00000257433, ENSG00000257718, ENSG00000257800, ENSG00000257808, ENSG00000257839, ENSG00000257921, ENSG00000258017, ENSG00000258082,
ENSG00000258186, ENSG00000258202, ENSG00000258215, ENSG00000258271, ENSG00000258285, ENSG00000258311, ENSG00000258325, ENSG00000258332, ENSG00000258375, ENSG00000258411, ENSG00000258446, ENSG00000258457, ENSG00000258465, ENSG00000258539, ENSG00000258560, ENSG00000258568, ENSG00000258571, ENSG00000258592, ENSG00000258648, ENSG00000258655, ENSG00000258665, ENSG00000258674, ENSG00000258677, ENSG00000258679, ENSG00000258704,
ENSG00000258737, ENSG00000258759, ENSG00000258774, ENSG00000258777, ENSG00000258790, ENSG00000258805, ENSG00000258895, ENSG00000258970, ENSG00000258971, ENSG00000259003, ENSG00000259020, ENSG00000259060, ENSG00000259098, ENSG00000259108, ENSG00000259115, ENSG00000259121, ENSG00000259130, ENSG00000259132, ENSG00000259164, ENSG00000259235, ENSG00000259269, ENSG00000259349, ENSG00000259370, ENSG00000259409, ENSG00000259424,
ENSG00000259430, ENSG00000259464, ENSG00000259467, ENSG00000259498, ENSG00000259522, ENSG00000259550, ENSG00000259580, ENSG00000259595, ENSG00000259608, ENSG00000259678, ENSG00000259685, ENSG00000259687, ENSG00000259695, ENSG00000259707, ENSG00000259709, ENSG00000259838, ENSG00000259863, ENSG00000259897, ENSG00000259943, ENSG00000260101, ENSG00000260156, ENSG00000260170, ENSG00000260213, ENSG00000260235, ENSG00000260249,
ENSG00000260265, ENSG00000260281, ENSG00000260282, ENSG00000260338, ENSG00000260342, ENSG00000260440, ENSG00000260450, ENSG00000260493, ENSG00000260572, ENSG00000260622, ENSG00000260624, ENSG00000260657, ENSG00000260685, ENSG00000260729, ENSG00000260735, ENSG00000260742, ENSG00000260776, ENSG00000260889, ENSG00000260914, ENSG00000260927, ENSG00000261007, ENSG00000261029, ENSG00000261045, ENSG00000261303, ENSG00000261333,
ENSG00000261348, ENSG00000261369, ENSG00000261420, ENSG00000261423, ENSG00000261429, ENSG00000261431, ENSG00000261442, ENSG00000261575, ENSG00000261725, ENSG00000261810, ENSG00000261832, ENSG00000261884, ENSG00000261886, ENSG00000262031, ENSG00000262140, ENSG00000262294, ENSG00000262352, ENSG00000262583, ENSG00000262633, ENSG00000262660, ENSG00000262903, ENSG00000262920, ENSG00000262950, ENSG00000263020, ENSG00000263179,
ENSG00000263212, ENSG00000263307, ENSG00000263326, ENSG00000263551, ENSG00000263606, ENSG00000263809, ENSG00000263884, ENSG00000263963, ENSG00000264058, ENSG00000264174, ENSG00000264187, ENSG00000264193, ENSG00000264289, ENSG00000264443, ENSG00000264458, ENSG00000264538, ENSG00000264545, ENSG00000264772, ENSG00000264801, ENSG00000265008, ENSG00000265028, ENSG00000265352, ENSG00000265402, ENSG00000265428, ENSG00000265815,
ENSG00000265818, ENSG00000265888, ENSG00000266036, ENSG00000266101, ENSG00000266236, ENSG00000266256, ENSG00000266549, ENSG00000266802, ENSG00000266824, ENSG00000266891, ENSG00000266933, ENSG00000266969, ENSG00000266997, ENSG00000267001, ENSG00000267046, ENSG00000267059, ENSG00000267101, ENSG00000267239, ENSG00000267245, ENSG00000267265, ENSG00000267280, ENSG00000267314, ENSG00000267321, ENSG00000267334, ENSG00000267360,
ENSG00000267422, ENSG00000267446, ENSG00000267475, ENSG00000267477, ENSG00000267484, ENSG00000267519, ENSG00000267581, ENSG00000267597, ENSG00000267611, ENSG00000267623, ENSG00000267658, ENSG00000267708, ENSG00000267717, ENSG00000267725, ENSG00000267740, ENSG00000267765, ENSG00000267768, ENSG00000267779, ENSG00000267858, ENSG00000267990, ENSG00000268061, ENSG00000268067, ENSG00000268133, ENSG00000268148, ENSG00000268173,
ENSG00000268230, ENSG00000268400, ENSG00000268620, ENSG00000268750, ENSG00000268858, ENSG00000268879, ENSG00000268992, ENSG00000269038, ENSG00000269054, ENSG00000269082, ENSG00000269139, ENSG00000269303, ENSG00000269388, ENSG00000269473, ENSG00000269514, ENSG00000269533, ENSG00000269584, ENSG00000269622, ENSG00000269681, ENSG00000269837, ENSG00000269921, ENSG00000269961, ENSG00000270024, ENSG00000270177, ENSG00000270204,
ENSG00000270252, ENSG00000270347, ENSG00000270533, ENSG00000270588, ENSG00000270604, ENSG00000270607, ENSG00000270673, ENSG00000270679, ENSG00000270712, ENSG00000270775, ENSG00000270798, ENSG00000270799, ENSG00000270917, ENSG00000270919, ENSG00000271002, ENSG00000271040, ENSG00000271086, ENSG00000271180, ENSG00000271284, ENSG00000271418, ENSG00000271538, ENSG00000271578, ENSG00000271666, ENSG00000271680, ENSG00000271698,
ENSG00000271727, ENSG00000271784, ENSG00000271853, ENSG00000271857, ENSG00000271888, ENSG00000271918, ENSG00000272053, ENSG00000272135, ENSG00000272146, ENSG00000272195, ENSG00000272205, ENSG00000272277, ENSG00000272446, ENSG00000272459, ENSG00000272524, ENSG00000272525, ENSG00000272562, ENSG00000272617, ENSG00000272662, ENSG00000272663, ENSG00000272721, ENSG00000272752, ENSG00000272772, ENSG00000272888, ENSG00000272894,
ENSG00000272921, ENSG00000272931, ENSG00000272994, ENSG00000273015, ENSG00000273046, ENSG00000273047, ENSG00000273106, ENSG00000273154, ENSG00000273217, ENSG00000273269, ENSG00000273270, ENSG00000273272, ENSG00000273291, ENSG00000273299, ENSG00000273341, ENSG00000273345, ENSG00000273623, ENSG00000273637, ENSG00000273654, ENSG00000273674, ENSG00000273734, ENSG00000273767, ENSG00000274150, ENSG00000274245, ENSG00000274346,
ENSG00000274396, ENSG00000274430, ENSG00000274732, ENSG00000274760, ENSG00000274864, ENSG00000274915, ENSG00000274922, ENSG00000274934, ENSG00000274949, ENSG00000275084, ENSG00000275198, ENSG00000275294, ENSG00000275381, ENSG00000275468, ENSG00000275559, ENSG00000275634, ENSG00000275646, ENSG00000275674, ENSG00000275693, ENSG00000275787, ENSG00000275905, ENSG00000275929, ENSG00000275945, ENSG00000275948, ENSG00000276055,
ENSG00000276087, ENSG00000276107, ENSG00000276185, ENSG00000276302, ENSG00000276412, ENSG00000276427, ENSG00000276528, ENSG00000276784, ENSG00000276919, ENSG00000276923, ENSG00000276949, ENSG00000276965, ENSG00000277056, ENSG00000277143, ENSG00000277397, ENSG00000277465, ENSG00000277524, ENSG00000277602, ENSG00000277611, ENSG00000277694, ENSG00000277828, ENSG00000277922, ENSG00000278013, ENSG00000278200, ENSG00000278205,
ENSG00000278218, ENSG00000278236, ENSG00000278292, ENSG00000278324, ENSG00000278332, ENSG00000278413, ENSG00000278424, ENSG00000278526, ENSG00000278630, ENSG00000278752, ENSG00000278773, ENSG00000278778, ENSG00000278863, ENSG00000278864, ENSG00000278901, ENSG00000278948, ENSG00000278975, ENSG00000279010, ENSG00000279011, ENSG00000279023, ENSG00000279040, ENSG00000279041, ENSG00000279044, ENSG00000279048, ENSG00000279076,
ENSG00000279086, ENSG00000279090, ENSG00000279128, ENSG00000279152, ENSG00000279164, ENSG00000279174, ENSG00000279181, ENSG00000279204, ENSG00000279212, ENSG00000279221, ENSG00000279222, ENSG00000279233, ENSG00000279246, ENSG00000279254, ENSG00000279277, ENSG00000279294, ENSG00000279329, ENSG00000279332, ENSG00000279347, ENSG00000279361, ENSG00000279372, ENSG00000279386, ENSG00000279387, ENSG00000279423, ENSG00000279425,
ENSG00000279443, ENSG00000279453, ENSG00000279500, ENSG00000279584, ENSG00000279606, ENSG00000279613, ENSG00000279625, ENSG00000279629, ENSG00000279635, ENSG00000279641, ENSG00000279667, ENSG00000279673, ENSG00000279681, ENSG00000279689, ENSG00000279691, ENSG00000279693, ENSG00000279695, ENSG00000279774, ENSG00000279775, ENSG00000279785, ENSG00000279799, ENSG00000279816, ENSG00000279859, ENSG00000279865, ENSG00000279879,
ENSG00000279901, ENSG00000279907, ENSG00000279925, ENSG00000279939, ENSG00000280032, ENSG00000280073, ENSG00000280078, ENSG00000280086, ENSG00000280087, ENSG00000280104, ENSG00000280109, ENSG00000280110, ENSG00000280129, ENSG00000280132, ENSG00000280187, ENSG00000280188, ENSG00000280220, ENSG00000280221, ENSG00000280233, ENSG00000280241, ENSG00000280242, ENSG00000280251, ENSG00000280270, ENSG00000280275, ENSG00000280319,
ENSG00000280331, ENSG00000280340, ENSG00000280390, ENSG00000280392, ENSG00000280420, ENSG00000280494, ENSG00000280554, ENSG00000280561, ENSG00000280575, ENSG00000280607, ENSG00000280717, ENSG00000280734, ENSG00000280958, ENSG00000280987, ENSG00000281010, ENSG00000281501, ENSG00000281584, ENSG00000281676, ENSG00000281881, ENSG00000282199, ENSG00000282738, ENSG00000282870, ENSG00000282890, ENSG00000282988, ENSG00000282995,
ENSG00000283023, ENSG00000283064, ENSG00000283176, ENSG00000283197, ENSG00000283208, ENSG00000283228, ENSG00000283321, ENSG00000283376, ENSG00000283408, ENSG00000283421, ENSG00000283467, ENSG00000283515, ENSG00000283525, ENSG00000283557, ENTPD1-AS1, ENTPD3, ENTPD3-AS1, ENTPD4, ENTPD6, ENTR1, ENY2, EOGT, EP300, EP300-AS1, EP400P1,
EPAS1, EPB41, EPB41L1, EPB41L2, EPB41L3, EPC1, EPC1-AS1, EPC2, EPCIP-AS1, EPDR1, EPG5, EPHA1, EPHA3, EPHA4, EPHA5, EPHB1, EPHX2, EPHX3, EPM2A-DT, EPM2AIP1, EPPIN, EPRS1, EPS15-AS1, EPS8, EPS8L1,
ERAL1, ERAP2, ERBB2, ERBB3, ERC1, ERC2, ERCC1, ERCC2, ERCC4, ERCC6L2, ERCC6L2-AS1, ERG, ERGIC2, ERGIC3, ERH, ERI2, ERLEC1, ERLIN1, ERLIN2, ERMARD, ERMN, ERP44, ERRFI1, ESAM-AS1, ESD,
ESPL1, ESPN, ESPNL, ESR2, ESRRA, ESYT1, ETAA1, ETF1, ETFDH, ETS1, ETS2, ETV1, ETV2, ETV3, ETV4, ETV5, EVA1C, EVI5L, EVL, EWSR1, EXD3, EXOC4, EXOC5, EXOC6, EXOSC1,
EXOSC10, EXOSC2, EXOSC3, EXOSC5, EXOSC6, EXOSC7, EXOSC8, EXOSC9, EXPH5, EXTL1, EXTL3, EXTL3-AS1, EYA2, EZR, F11-AS1, F7, FAABTP, FAAH, FAAP100, FAAP20, FABP5, FABP7, FADS1, FADS2, FADS3,
FAF2, FAH, FAHD1, FAIM, FAIM2, FAM107B, FAM110C, FAM111A, FAM111A-DT, FAM117A, FAM120A, FAM120AOS, FAM131A, FAM135B, FAM138B, FAM13A, FAM13C, FAM156A, FAM161A, FAM161B, FAM168A, FAM169BP, FAM180A, FAM181A-AS1, FAM187A,
FAM193A, FAM193B, FAM204A, FAM216A, FAM219B, FAM221B, FAM222A, FAM222B, FAM227A, FAM227B, FAM228A, FAM228B, FAM241B, FAM24B, FAM3A, FAM3C, FAM43A, FAM47E, FAM53A, FAM66B, FAM76B, FAM78A, FAM81A, FAM86B1, FAM86EP,
FAM86HP, FAM86MP, FAM88B, FAM91A1, FANCE, FAR2, FARP2, FARSA, FARSA-AS1, FAS, FASN, FASTK, FASTKD4, FASTKD5, FAT1, FAU, FAUP4, FAXDC2, FBF1, FBL, FBLN1, FBLN2, FBLN7, FBN1, FBN1-DT,
FBN2, FBN3, FBXL15, FBXL18, FBXL19, FBXL3, FBXL5, FBXL8, FBXO10, FBXO11, FBXO17, FBXO21, FBXO22, FBXO25, FBXO30, FBXO36, FBXO38, FBXO40, FBXO42, FBXO43, FBXO44, FBXO48, FBXO9, FBXW11, FBXW2,
FBXW7, FCHO1, FCHSD2, FCRL5, FCRLB, FDFT1, FDPS, FECH, FEM1A, FEM1B, FEN1, FER, FERRY3, FEZ2, FGD4, FGD5-AS1, FGD6, FGF20, FGF6, FGFR1, FGFR2, FGGY, FH, FHAD1, FHL1,
FHL1P1, FIBP, FIG4, FILIP1L, FIZ1, FKBP10, FKBP2, FKBP4, FKBP9, FKRP, FKTN, FKTN-AS1, FLACC1, FLAD1, FLCN, FLI1, FLII, FLJ13224, FLJ16779, FLJ33534, FLJ42393, FLNA, FLOT1, FLRT2, FLRT2-AS1,
FLT4, FLVCR1, FLVCR1-DT, FLYWCH1, FMN1, FMN2, FMO1, FN1, FN3KRP, FNBP4, FNIP1, FOSB, FOSL2, FOSL2-AS1, FOXA1, FOXD1, FOXD3-AS1, FOXJ3, FOXK2, FOXM1, FOXN2, FOXN3, FOXO1, FOXO1B, FOXO3,
FOXP1, FOXP4-AS1, FOXRED1, FOXRED2, FPGS, FPGT, FPGT-TNNI3K, FPR1, FPR2, FRAT1, FREM3, FREY1, FRG1, FRG1-DT, FRG1BP, FRG1CP, FRG1HP, FRG2C, FRMD4A, FRMD4B, FRMD5, FRY, FRYL, FSAF1, FSCN2,
FSIP1, FSIP2, FST, FTCD, FTH1, FTO, FTSJ1, FTSJ3, FTX, FUBP1, FUBP3, FURIN, FUT1, FUZ, FXN, FXR2, FYN, FYTTD1, FZD1, FZD7, FZD8, FZR1, G2E3, G3BP1, G3BP2,
G6PC3, GAA, GAB1, GAB2, GAB4, GABARAP, GABARAPL1, GABARAPL2, GABBR2, GABPA, GABPB1, GABPB2, GABRB3, GACAT3, GAD1, GAD2, GAD3P, GADD45A, GADD45B, GADD45GIP1, GADL1, GAK, GAL3ST3, GALC, GALE,
GALK1, GALK2, GALM, GALNS, GALNT10, GALNT11, GALNT12, GALNT16, GALNT3, GALNT7, GALR1, GALT, GANC, GAPDH, GAPDHP50, GAPLINC, GAR1, GAR1-DT, GAREM1, GAREM2, GARIN2, GARIN3P1, GARNL3, GARS1, GART,
GAS2, GAS2L1, GAS5, GAS7, GAS8-AS1, GASK1A, GAST, GATA2, GATAD2A, GATC, GBA1, GBA1LP, GBP1, GBP1P1, GBP5, GCATP1, GCC2, GCN1, GCSHP2, GDA, GDE1, GDI2, GDPD5, GDPGP1, GEM,
GEMIN5, GEMIN6, GET1, GET3, GET4, GFAP, GFI1B, GFOD1, GFPT2, GGA1, GGA3, GGCTP1, GGCX, GGPS1, GGT7, GHITM, GHRHR, GHRL, GID4, GID8, GIMAP1, GIMAP1-GIMAP5, GIN1, GINS3, GIPC2,
GIPC3, GIPR, GIT2, GJA3, GKAP1, GLA, GLB1, GLB1L, GLB1L3, GLCE, GLDC, GLI1, GLIDR, GLIPR2, GLIS3, GLIS3-AS1, GLMN, GLOD4, GLRX, GLS, GLT1D1, GLT8D2, GLUD1, GLUD1P3, GLUL,
GLYCTK, GLYR1, GM2A, GMFG, GMNN, GMPR, GMPR2, GNA11, GNA12, GNA13, GNA15, GNA15-DT, GNAI2, GNAO1, GNAO1-DT, GNAS, GNB2, GNB5, GNE, GNG12-AS1, GNGT2, GNL1, GNL3L, GNRHR2, GOLGA1,
GOLGA2, GOLGA4, GOLGA7B-DT, GOLGA8B, GOLGB1, GOLIM4, GOLM2, GON4L, GON7, GORASP2, GOSR1, GOSR2, GOT1, GOT1-DT, GPANK1, GPAT3, GPAT4, GPATCH11, GPATCH2, GPATCH3, GPATCH4, GPATCH8, GPBP1, GPBP1L1, GPC2,
GPC3, GPC6-AS1, GPCPD1, GPM6A, GPN1, GPN3, GPNMB, GPR107, GPR108, GPR132, GPR137, GPR137C, GPR148, GPR152, GPR160, GPR161, GPR162, GPR176, GPR176-DT, GPR180, GPR199P, GPR33, GPR68, GPR84, GPR87,
GPR88, GPR89P, GPRC5A, GPRC5B, GPS1, GPSM1, GPX1, GPX5, GPX6, GRAMD1A, GRAMD1B, GRAMD1C, GRAMD4, GRB10, GREB1L-AS1, GREM2, GRHL1, GRHPR, GRIA3, GRIA4, GRID1-AS1, GRIK1, GRIK4, GRIN2A, GRIN2D,
GRK2, GRK4, GRM4, GRM8, GRN, GRPEL1, GRWD1, GS1-24F4.2, GSAP, GSC2, GSDMB, GSDMC, GSDMD, GSDME, GSE1, GSK3B, GSK3B-DT, GSN, GSN-AS1, GSPT1, GSPT2, GSS, GSTA4, GSTCD, GSTM3,
GSTO2, GSTP1, GSTZ1, GTF2A1-AS1, GTF2E1, GTF2E2, GTF2F2, GTF2H3, GTF2H4, GTF2I, GTF2IRD2B, GTF3C5, GTF3C6, GTPBP1, GTPBP2, GTPBP3, GTPBP4, GTPBP8, GTSE1-DT, GTSF1, GUCD1, GUCY1B2, GUCY2C, GUF1, GUK1

Factor: INO80 (INO80 complex ATPase subunit)
